Organism: Caenorhabditis elegans
Source: WormEnrichr library Anatomic Associations WormBase 2018
Set type: genes associated with an anatomical structure

Genes (76):
ace-3, acy-2, add-1, ags-3, ari-1.1, bicd-1, C33A11.2, cah-2, cam-1, cat-1, ced-10, ceh-10, ceh-23, ceh-43, cle-1, crml-1, cwn-1, dbl-1, dop-4, dyf-5, efn-4, elpc-1, elpc-3, eor-1, eor-2,
exl-1, fntb-1, frpr-18, goa-1, gpa-10, gpa-14, gsa-1, igcm-1, inx-12, inx-13, inx-3, inx-7, kal-1, kin-29, let-756, lgc-53, lgc-58, lin-2, lrk-1, magi-1, mig-10, mig-14, mig-2, mig-6, mtm-9,
nck-1, nipi-3, nlp-10, nlp-15, nrps-1, ooc-5, pak-1, pink-1, pks-1, plr-1, rep-1, rig-6, sax-7, ser-2, sqr-1, svh-5, ten-1, tiam-1, trak-1, tyra-2, unc-129, unc-69, unc-73, unc-76, unc-9,
vab-8

Gene set: CANR(WBbt:0004947)
